GO term: retrograde protein transport, ER to cytosol
Species: Mus musculus
Database: Gene Ontology annotations
Description: The directed movement of unfolded or misfolded proteins from the endoplasmic reticulum to the cytosol through the translocon.
Identifier: GO:0030970
Synonyms: protein dislocation from ER; protein retrotranslocation, ER to cytosol; retrograde protein transport, endoplasmic reticulum to cytosol
Parent terms: is a protein transport; part of ERAD pathway
Aspect: biological process
Evidence codes: EXP inferred from experiment; IBA biological aspect of ancestor; IDA direct assay; IEA electronic annotation; IMP mutant phenotype; ISO sequence orthology; ISS sequence or structural similarity

Genes annotated directly (12):
- Ufd1 (ubiquitin recognition factor in ER-associated degradation 1): involved in, EXP PMID:12847084; ISO; IEA
- Bcap29 (B cell receptor associated protein 29): involved in, IBA
- Bcap31 (B cell receptor associated protein 31): involved in, IBA
- Syvn1 (synovial apoptosis inhibitor 1, synoviolin): involved in, ISO
- Rhbdd1 (rhomboid domain containing 1): involved in, IDA PMID:22795130
- Selenos (selenoprotein S): involved in, IBA; IEA; ISO
- Vcp (valosin containing protein): involved in, EXP PMID:12847084; IMP PMID:12847084; ISS; IBA; 2 more
- Nploc4 (NPL4 homolog, ubiquitin recognition factor): involved in, EXP PMID:12847084; ISS; ISO; IEA
- Afg2b (AFG2 AAA ATPase homolog B): involved in, IBA
- Hsp90b1 (heat shock protein 90, beta (Grp94), member 1): involved in, IEA
- Derl2 (Der1-like domain family, member 2): acts upstream of or within, IMP (occurs in fibroblast) PMID:21220515 | involved in, ISS; IEA; ISO
- Derl1 (Der1-like domain family, member 1): acts upstream of or within, ISO | involved in, ISS; IEA; ISO

Genes annotated directly: involved in, IEA; ISO (7):
Sel1l, Aup1, Faf2, Herpud1, Tmem129, Sec61b, H13

Complexes and other annotated entities (1):
- Vcp-Npl4-Ufd1 AAA ATPase complex: involved in, EXP PMID:12847084; IMP PMID:12847084
